Relations of Homo sapiens KRTAP10-9 in curated interaction databases, through Pathway Commons

KRTAP10-9 interacts with ADAMTSL4 (IntAct/BioGRID) [PMID 25416956, 32296183]; ALDH3B1 (IntAct/BioGRID) [PMID 25416956]; ALPI (IntAct/BioGRID) [PMID 25416956]; ANKS1A (BioGRID) [PMID 32296183]; ARFGAP1 (IntAct/BioGRID) [PMID 25416956]; ATXN7L1 (IntAct/BioGRID) [PMID 25416956]; AVPI1 (IntAct/BioGRID) [PMID 25416956]; BCL6B (IntAct/BioGRID) [PMID 25416956]; BMP7 (IntAct/BioGRID) [PMID 32296183]; BRME1 (IntAct/BioGRID) [PMID 25416956, 31515488]; C10orf62 (IntAct/BioGRID) [PMID 25416956]; C11orf87 (IntAct/BioGRID) [PMID 25416956]; C22orf39 (IntAct/BioGRID) [PMID 32296183]; C5orf60 (IntAct/BioGRID) [PMID 25416956]; CAMK2B (BioGRID) [PMID 25416956]; CATIP (IntAct/BioGRID) [PMID 25416956]; CATSPER1 (IntAct/BioGRID) [PMID 25416956, 32296183]; CBX2 (IntAct/BioGRID) [PMID 25416956]; CCDC26 (BioGRID) [PMID 25416956]; CD300LG (IntAct/BioGRID) [PMID 25416956]; CDKL3 (IntAct/BioGRID) [PMID 25416956]; CHIC2 (IntAct/BioGRID) [PMID 25416956]; CHRD (IntAct/BioGRID) [PMID 25416956]; CHRNG (IntAct/BioGRID) [PMID 25416956, 25910212, 29892012, 32296183]; CKS1B (IntAct/BioGRID) [PMID 25416956].
KRTAP10-9 interacts with CLK4 (IntAct/BioGRID) [PMID 25416956]; CNNM3 (IntAct/BioGRID) [PMID 25416956, 32296183]; CRCT1 (IntAct/BioGRID) [PMID 25416956, 32296183]; CREB5 (IntAct/BioGRID) [PMID 25416956, 32296183]; CST9L (IntAct/BioGRID) [PMID 25416956]; CXCL16 (BioGRID) [PMID 25416956, 32296183]; CYSRT1 (IntAct/BioGRID) [PMID 32296183]; DHRS1 (IntAct/BioGRID) [PMID 32296183]; DHX57 (IntAct/BioGRID) [PMID 25416956, 32296183]; DMRT3 (IntAct/BioGRID) [PMID 25416956, 32296183]; DOCK2 (IntAct/BioGRID) [PMID 25416956]; EGFR (BioGRID) [PMID 28065597]; EIF4E2 (IntAct/BioGRID) [PMID 25416956]; EZH2 (IntAct/BioGRID) [PMID 32296183]; FAM124B (IntAct/BioGRID) [PMID 25416956]; FAM161A (IntAct/BioGRID) [PMID 25416956]; FAM74A4 (IntAct/BioGRID) [PMID 25416956]; FAM74A6 (IntAct) [PMID 25416956]; FAM76B (IntAct/BioGRID) [PMID 25416956, 32296183]; FARS2 (IntAct/BioGRID) [PMID 25416956, 32296183]; FBXO34 (BioGRID) [PMID 32296183]; FBXW5 (IntAct/BioGRID) [PMID 32296183]; GABARAPL1 (IntAct/BioGRID) [PMID 25416956]; GABARAPL2 (IntAct/BioGRID) [PMID 25416956]; GATA2 (IntAct/BioGRID) [PMID 25416956].
KRTAP10-9 interacts with GLIDR (BioGRID) [PMID 25416956]; GLP1R (IntAct/BioGRID) [PMID 25416956]; GLRX3 (IntAct/BioGRID) [PMID 25416956, 32296183]; GNE (IntAct/BioGRID) [PMID 25416956]; GPATCH2L (IntAct/BioGRID) [PMID 25416956]; GSTP1 (IntAct/BioGRID) [PMID 25416956]; GUCD1 (IntAct/BioGRID) [PMID 32296183]; HBG1 (BioGRID) [PMID 25416956]; HBG2 (IntAct) [PMID 25416956]; HBZ (IntAct/BioGRID) [PMID 25416956]; HCK (IntAct/BioGRID) [PMID 25416956, 32296183]; HES6 (IntAct/BioGRID) [PMID 32296183]; HOXA1 (IntAct/BioGRID) [PMID 25416956, 32296183]; HOXB9 (IntAct/BioGRID) [PMID 25416956]; HOXC8 (IntAct/BioGRID) [PMID 32296183]; HPCAL1 (IntAct/BioGRID) [PMID 25416956, 32296183]; HSBP1 (IntAct/BioGRID) [PMID 32296183]; HSD3B7 (IntAct/BioGRID) [PMID 25416956]; IGSF8 (IntAct/BioGRID) [PMID 25416956]; INPP5D (IntAct/BioGRID) [PMID 25416956]; IQUB (IntAct/BioGRID) [PMID 25416956]; ITGB4 (IntAct/BioGRID) [PMID 32296183]; ITGB5 (IntAct/BioGRID) [PMID 25416956, 32296183]; KAT5 (IntAct/BioGRID) [PMID 25416956]; KIAA0040 (IntAct/BioGRID) [PMID 32296183].
KRTAP10-9 interacts with KIF9 (IntAct/BioGRID) [PMID 25416956]; KLHL38 (IntAct/BioGRID) [PMID 25416956]; KRT20 (IntAct/BioGRID) [PMID 25416956]; KRT83 (IntAct/BioGRID) [PMID 25416956]; KRTAP1-1 (IntAct/BioGRID) [PMID 32296183]; KRTAP1-3 (IntAct/BioGRID) [PMID 32296183]; KRTAP10-3 (BioGRID) [PMID 25416956]; KRTAP10-7 (IntAct/BioGRID) [PMID 25416956, 32296183]; KRTAP10-8 (IntAct/BioGRID) [PMID 25416956, 32296183]; KRTAP12-1 (IntAct/BioGRID) [PMID 25416956, 32296183]; KRTAP12-3 (IntAct/BioGRID) [PMID 32296183]; KRTAP13-3 (BioGRID) [PMID 32296183]; KRTAP26-1 (IntAct/BioGRID) [PMID 25416956]; KRTAP4-11 (IntAct/BioGRID) [PMID 25416956, 32296183]; KRTAP4-12 (IntAct/BioGRID) [PMID 25416956, 32296183]; KRTAP4-2 (IntAct/BioGRID) [PMID 25416956]; KRTAP5-11 (IntAct/BioGRID) [PMID 32296183]; KRTAP5-6 (IntAct/BioGRID) [PMID 25416956]; KRTAP5-9 (IntAct/BioGRID) [PMID 25416956, 32296183]; KRTAP9-2 (IntAct/BioGRID) [PMID 25416956, 32296183]; KRTAP9-3 (IntAct/BioGRID) [PMID 32296183]; KRTAP9-4 (IntAct/BioGRID) [PMID 25416956]; LCE1A (IntAct/BioGRID) [PMID 32296183]; LCE1B (IntAct/BioGRID) [PMID 25416956, 29892012, 32296183]; LCE1D (IntAct/BioGRID) [PMID 32296183].
KRTAP10-9 interacts with LCE1E (IntAct/BioGRID) [PMID 32296183]; LCE1F (IntAct/BioGRID) [PMID 32296183]; LCE2A (IntAct/BioGRID) [PMID 25416956, 32296183]; LCE2B (IntAct/BioGRID) [PMID 32296183]; LCE2C (IntAct/BioGRID) [PMID 32296183]; LCE2D (IntAct/BioGRID) [PMID 25416956, 32296183]; LCE3A (IntAct/BioGRID) [PMID 32296183]; LCE3B (IntAct/BioGRID) [PMID 32296183]; LCE3C (IntAct/BioGRID) [PMID 25416956, 32296183]; LCE3D (IntAct/BioGRID) [PMID 32296183]; LCE3E (IntAct/BioGRID) [PMID 25416956, 32296183]; LCE4A (IntAct/BioGRID) [PMID 25416956, 32296183]; LCE5A (IntAct/BioGRID) [PMID 32296183]; LUZP4 (IntAct/BioGRID) [PMID 25416956]; MAB21L3 (IntAct/BioGRID) [PMID 25416956]; MAPKBP1 (IntAct/BioGRID) [PMID 25416956]; MAZ (IntAct/BioGRID) [PMID 32296183]; MED30 (IntAct/BioGRID) [PMID 25416956]; MEOX2 (IntAct/BioGRID) [PMID 25416956, 32296183]; MOBP (IntAct/BioGRID) [PMID 25416956, 26871637, 32296183]; MT1DP (IntAct/BioGRID) [PMID 25416956]; MXI1 (IntAct/BioGRID) [PMID 25416956]; MYPOP (IntAct/BioGRID) [PMID 32296183]; NAXD (IntAct/BioGRID) [PMID 25416956]; NBPF19 (BioGRID) [PMID 32296183].
KRTAP10-9 interacts with NECTIN3 (IntAct/BioGRID) [PMID 25416956]; NKD1 (IntAct/BioGRID) [PMID 32296183]; NOTCH2NLA (IntAct/BioGRID) [PMID 25416956, 32296183]; NOTCH2NLC (IntAct) [PMID 32296183]; NPBWR2 (IntAct/BioGRID) [PMID 25416956]; NPDC1 (IntAct/BioGRID) [PMID 25416956, 32296183]; NPPB (IntAct/BioGRID) [PMID 25416956]; NR1D2 (IntAct/BioGRID) [PMID 25416956]; NUFIP2 (IntAct/BioGRID) [PMID 25416956, 32296183]; OTX1 (IntAct/BioGRID) [PMID 25416956, 32296183]; PCSK5 (IntAct/BioGRID) [PMID 32296183]; PDE9A (IntAct/BioGRID) [PMID 32296183]; PDGFRB (IntAct/BioGRID) [PMID 32296183]; PGAP2 (IntAct/BioGRID) [PMID 25416956]; PGLS (BioGRID) [PMID 25416956]; PIGS (IntAct/BioGRID) [PMID 32296183]; PIN1 (IntAct/BioGRID) [PMID 25416956]; PLSCR1 (IntAct/BioGRID) [PMID 25416956]; POU4F2 (IntAct/BioGRID) [PMID 32296183]; PRKAA2 (IntAct/BioGRID) [PMID 32296183]; PRKAB2 (IntAct/BioGRID) [PMID 25416956, 32296183]; PRKAG1 (BioGRID) [PMID 32296183]; PRPF31 (IntAct/BioGRID) [PMID 25416956, 25910212]; PTGER3 (IntAct/BioGRID) [PMID 25416956]; PTPMT1 (IntAct/BioGRID) [PMID 32296183].
KRTAP10-9 interacts with PVR (IntAct/BioGRID) [PMID 25416956]; RAB7A (BioGRID) [PMID 25416956]; RASD1 (IntAct/BioGRID) [PMID 32296183]; RHNO1 (IntAct/BioGRID) [PMID 25416956]; RSPO2 (IntAct/BioGRID) [PMID 25416956]; SCARB1 (IntAct/BioGRID) [PMID 25416956]; SCNM1 (IntAct/BioGRID) [PMID 25416956]; SEMA3B (IntAct/BioGRID) [PMID 32296183]; SHFL (IntAct/BioGRID) [PMID 25416956, 32296183]; SLC23A1 (IntAct/BioGRID) [PMID 25416956]; SLC6A20 (IntAct/BioGRID) [PMID 25416956]; SMARCE1 (IntAct/BioGRID) [PMID 25416956]; SMCP (IntAct/BioGRID) [PMID 25416956, 32296183]; SPACA9 (IntAct/BioGRID) [PMID 25416956]; SPATA3 (BioGRID) [PMID 25416956, 32296183]; SPATA8 (IntAct/BioGRID) [PMID 25416956]; SPG7 (IntAct/BioGRID) [PMID 25416956]; SPRY1 (IntAct/BioGRID) [PMID 25416956, 32296183]; SPRY2 (IntAct/BioGRID) [PMID 25416956]; STK16 (IntAct/BioGRID) [PMID 25416956]; TBC1D16 (BioGRID) [PMID 25416956]; TBC1D23 (IntAct/BioGRID) [PMID 25416956]; TBC1D26 (BioGRID) [PMID 32296183]; TEDC2 (IntAct/BioGRID) [PMID 25416956]; TGOLN2 (IntAct/BioGRID) [PMID 25416956].
KRTAP10-9 interacts with THAP10 (IntAct/BioGRID) [PMID 25416956]; TLE5 (IntAct/BioGRID) [PMID 25416956, 32296183]; TNFRSF6B (IntAct/BioGRID) [PMID 25416956]; TNP2 (IntAct/BioGRID) [PMID 25416956, 32296183]; TRIM41 (IntAct/BioGRID) [PMID 25416956]; TRIM42 (IntAct/BioGRID) [PMID 25416956]; TXNDC5 (BioGRID) [PMID 25416956]; TYMSOS (IntAct/BioGRID) [PMID 25416956]; TYRO3 (IntAct/BioGRID) [PMID 25416956]; UTP23 (IntAct/BioGRID) [PMID 25416956]; VGLL3 (IntAct/BioGRID) [PMID 32296183]; WNT11 (IntAct/BioGRID) [PMID 25416956]; WT1 (IntAct/BioGRID) [PMID 27229929]; WT1-AS (IntAct/BioGRID) [PMID 25416956]; XCL2 (IntAct/BioGRID) [PMID 25416956]; YIPF3 (IntAct/BioGRID) [PMID 32296183]; YY1 (IntAct/BioGRID) [PMID 32296183]; ZBTB24 (IntAct/BioGRID) [PMID 25416956]; ZBTB38 (IntAct/BioGRID) [PMID 25416956]; ZBTB9 (IntAct/BioGRID) [PMID 25416956, 32296183]; ZFYVE26 (IntAct/BioGRID) [PMID 25416956]; ZNF124 (IntAct/BioGRID) [PMID 25416956, 32296183]; ZNF155 (IntAct/BioGRID) [PMID 25416956]; ZNF165 (IntAct/BioGRID) [PMID 32296183]; ZNF20 (IntAct/BioGRID) [PMID 25416956].
KRTAP10-9 interacts with ZNF251 (IntAct/BioGRID) [PMID 32296183]; ZNF264 (BioGRID) [PMID 25416956]; ZNF275 (IntAct/BioGRID) [PMID 32296183]; ZNF286A (IntAct/BioGRID) [PMID 32296183]; ZNF317 (IntAct/BioGRID) [PMID 25416956]; ZNF319 (IntAct/BioGRID) [PMID 32296183]; ZNF417 (IntAct/BioGRID) [PMID 25416956]; ZNF433 (IntAct/BioGRID) [PMID 32296183]; ZNF439 (IntAct/BioGRID) [PMID 25416956]; ZNF440 (IntAct/BioGRID) [PMID 25416956, 32296183]; ZNF473 (IntAct/BioGRID) [PMID 25416956]; ZNF497 (IntAct/BioGRID) [PMID 32296183]; ZNF524 (IntAct/BioGRID) [PMID 32296183]; ZNF564 (IntAct/BioGRID) [PMID 25416956]; ZNF572 (IntAct/BioGRID) [PMID 25416956]; ZNF578 (IntAct/BioGRID) [PMID 25416956]; ZNF581 (IntAct/BioGRID) [PMID 25416956]; ZNF587 (IntAct/BioGRID) [PMID 25416956, 32296183]; ZNF599 (IntAct/BioGRID) [PMID 32296183]; ZNF625 (IntAct/BioGRID) [PMID 25416956]; ZNF688 (BioGRID) [PMID 26871637]; ZNF696 (IntAct/BioGRID) [PMID 32296183]; ZNF697 (BioGRID) [PMID 25416956]; ZNF699 (IntAct/BioGRID) [PMID 25416956]; ZNF764 (IntAct/BioGRID) [PMID 32296183].
KRTAP10-9 interacts with ZNF774 (IntAct/BioGRID) [PMID 32296183]; ZNF777 (IntAct/BioGRID) [PMID 32296183]; ZNF785 (BioGRID) [PMID 26871637]; ZNF792 (IntAct/BioGRID) [PMID 25416956, 32296183]; ZNF80 (IntAct/BioGRID) [PMID 32296183]; ZNF837 (IntAct/BioGRID) [PMID 32296183]; ZNF844 (IntAct/BioGRID) [PMID 25416956]; ZNF860 (IntAct/BioGRID) [PMID 32296183]; ZSCAN21 (IntAct/BioGRID) [PMID 25416956]; ZSCAN26 (IntAct/BioGRID) [PMID 25416956].